microRNA set: Psap
Species: Mus musculus
Database: miEAA, NPInter mature

microRNAs (50):
mmu-miR-291b-3p, mmu-miR-6389, mmu-miR-24-1-5p, mmu-miR-335-3p, mmu-miR-216b-5p, mmu-miR-148a-3p, mmu-miR-152-3p, mmu-miR-883b-3p, mmu-miR-146a-5p, mmu-miR-676-3p, mmu-miR-130a-3p, mmu-miR-362-3p, mmu-miR-21a-3p, mmu-miR-673-3p, mmu-miR-342-3p, mmu-miR-1981-5p, mmu-miR-224-5p, mmu-miR-329-3p, mmu-miR-883a-3p, mmu-miR-19b-3p, mmu-miR-6341, mmu-miR-1936, mmu-miR-124-3p, mmu-miR-148b-3p, mmu-miR-125b-2-3p,
mmu-miR-377-3p, mmu-miR-218-2-3p, mmu-miR-1198-5p, mmu-miR-130c, mmu-miR-544-3p, mmu-miR-505-3p, mmu-miR-146b-3p, mmu-miR-27a-3p, mmu-miR-130b-3p, mmu-miR-27b-3p, mmu-miR-1948-3p, mmu-miR-19a-3p, mmu-miR-721, mmu-miR-301a-3p, mmu-miR-15a-3p, mmu-miR-763, mmu-miR-761, mmu-miR-582-3p, mmu-miR-1971, mmu-miR-301b-3p, mmu-miR-1968-5p, mmu-miR-1938, mmu-miR-194-5p, mmu-miR-9-3p, mmu-miR-1953
